Transcription factor: ASCL4 (achaete-scute family bHLH transcription factor 4)
Species: Homo sapiens
Database: ChEA3 tissue library, ovary
Content: genes co-expressed with the factor in samples of this tissue

Co-expressed genes (299):
MRPL50P1, RPL12P3, RP11-459D20.1, ACTR3BP3, MTND5P13, VN1R38P, DEFA5, RP11-505K9.3, TBC1D3P4, RP11-228G3.1, RP11-507K13.4, RNF2P1, RBPJP6, ATP5F1AP8, RP11-701I24.1, CYP2A7P1, MTND5P9, AHSP, RP11-313H3.1, HNRNPA1P45, NAT16, TRBV7-6, FAM231A, OR56B3P, LOC102723475,
MTCO3P43, OR2G2, AC074367.1, SLC25A18P1, POLR3DP1, RP11-274B18.3, FAM231C, RP11-344E13.1, RP11-25H11.1, HMGN2P17, RP11-81A1.8, RPL32P33, OR6U2P, AC073869.2, PDCD5P1, NDUFA5P12, LMO7DN, MAGEA7P, LAIR2, RP11-289A15.1, LINC02210, RAP1GAP, P2RY4, RP11-180P8.4, FOXE3,
TRAPPC2P2, STRIP1, RPL7P39, HMGB1P37, GAS2L2, AF238378.7, FBXO39, ATE1, PCDHGB7, SNX18P10, CCDC169-SOHLH2, ACTR1A, RP11-533K11.1, CTD-2649C14.1, CTSLP2, RP11-368N21.1, DTHD1, THA1P, PTGER3, SLC6A17, MTATP6P26, MED15, RP11-355K23B.1, RP11-438E8.2, UPF3AP1,
RNF113A, TEX35, STK25P1, RP11-126O22.10, RP11-632C17__A.1, PLEKHH2, ZNF345, EGFL8, AC007238.1, AC013429.4, GIPC3, RP11-345F18.1, KRTAP13-2, RP11-75A9.3, MTND3P1, NRN1L, MTCYBP29, SLC25A38P1, TATDN3, RP1-319M7.2, AC006987.4, LIPT2, RP11-529J17.3, ZFPM2, JADE3,
MARK2P15, XPO7, ALAS2, RP11-231N9.1, RP11-60C6.5, RP11-126O22.3, AC090954.5, BRD9, AC006116.20, ABCG4, HCN4, XAGE3, OR9G1, MCF2L2, LYPD4, TBC1D29P, PTH, RP11-1137G4.4, RP11-144L1.8, ZFAND2B, BCAS3, ZNF79, PITPNM3, RP11-181C21.4, USP29,
SUPT16HP1, RP11-281O15.5, PIGBOS1, DENND10P1, PRKAR1AP1, OR2A2, TXNRD2, ANTXRLP1, CHRNA2, CTD-2518G19.1, TEX44, KRT125P, AC073264.10, PLGRKT, ATP6V0CP1, HPS6, ADIG, LINC02881, DDX23, SLC35G3, SPRYD7, OR5BK1P, BANF2, MTND4P5, RBMX2P3,
TENT4B, GAPDHP69, RNF112, OR8G1, FAXC, PIGX, SIDT2, GS1-124K5.9, PHB1P12, TMEM132D, SMCR8, ACOT11, RP11-193E15.4, CNN2P7, RP11-16E18.1, AGAP14P, CDC42SE1, DYDC1, RP11-12N13.1, RTN3P1, SLC13A3, SLIT3, CTD-2110K23.1, STX18, RP11-259G18.3,
XXBAC-BPG111L9.8, OR2B2, TRGV5P, AC008280.1, BX004987.1, OR4S1, FIP1L1, RP13-150K15.1, GOLGA8K, MAP3K2, ARID3A, RGS18, MAPDA, LEMD1, NEIL1, ASIC2, TEX55, RP11-618P17.4, HINT2P1, SPATS2, SNX18P24, FOXR1, RPL9P28, MIDEAS, TIGD7,
TFDP3, AFDN, PDGFA, CPSF4, HEATR9, HMGB1P13, PPP3R2, CRMP1, SMPD4, CDH12P4, LIMK2, RPS7P6, KCNE1, RP11-108F13.2, TIAM2, DRP2, SLITRK3, BTBD8, CTB-95D12.1, SYP, LDB3, RP11-78H18.2, HTRA3, CEBPE, DCDC2C,
RP11-384B12.2, PRRT1, MACO1, RD3, PSMD13, RP11-274J2.1, PAAF1, IGKV2OR22-4, GDI2P2, PRPF6, CALML5, IGLVI-70, RP11-69H7.2, CDH12P1, CDH12P3, RP11-974F13, COL22A1, RP11-119H12.1, GOLIM4, BDP1, ATG10, CTD-2547L16.3, IGKV1-13, RBBP4P5, KCND1,
NOVA2, FAM163A, TMF1, LL22NC03-80A10.6, SNX25, SIDT1, GLT8D2, HBG2, RPL29P7, MFRP, ST13P18, STK32C, TTLL8, OR7E15P, NMNAT2, SCN2B, ZNF654, SULT6B1, PRG4, ZNF200, CNOT4, ZNF616, PIRT, WDR19, RP11-482L11.1,
AC007256.5, ABCD1, HSPB1, RP11-486O13.5, NUAK1, KB-1572G7.4, TTBK1, RP11-193I22.2, PARP11, AL021546.6, ALAS1, ABTB3, KIAA1586, RP11-490G8.1, HOXD3, DNAJB2, KYNUP2, DROSHA, GPR45, IGHV3-73, BRD10, ATP1B1P1, RP11-638I2.10, EIF3LP1
